Organism: Macaca mulatta
Source: Gene Ontology annotations
Aspect: biological process
Evidence codes: IEA electronic annotation

Genes annotated directly: involved in, IEA (10):
- ADRA1A (adrenoceptor alpha 1A)
- ADRA1B (adrenoceptor alpha 1B)
- ADRA2A (adrenoceptor alpha 2A)
- ADRA2B (adrenoceptor alpha 2B)
- ADRA2C (adrenoceptor alpha 2C)
- AGTR1 (angiotensin II receptor type 1)
- EDN1 (endothelin 1)
- EDN2 (endothelin 2)
- EDN3 (endothelin 3)
- HTR1A (5-hydroxytryptamine receptor 1A)

Further genes annotated to more specific terms (26):
- OXGR1 (oxoglutarate receptor 1)
- HRH2 (histamine receptor H2)
- ZDHHC21 (zinc finger DHHC-type palmitoyltransferase 21)
- DOCK4 (dedicator of cytokinesis 4)
- ITGA9 (integrin subunit alpha 9)
- AVPR1B (arginine vasopressin receptor 1B)
- BMPR2 (bone morphogenetic protein receptor type 2)
- FGA (fibrinogen alpha chain)
- F2R (coagulation factor II thrombin receptor)
- HRH1 (histamine receptor H1)
- CALHM5 (calcium homeostasis modulator family member 5)
- AVPR1A (arginine vasopressin receptor 1A)
- UTS2R (urotensin 2 receptor)
- DOCK5 (dedicator of cytokinesis 5)
- ATP2B1 (ATPase plasma membrane Ca2+ transporting 1)
- ADRA1D (adrenoceptor alpha 1D)
- AVP (arginine vasopressin)
- TBXA2R (thromboxane A2 receptor)
- ITGA4 (integrin subunit alpha 4)
- FGG (fibrinogen gamma chain)
- SVEP1 (sushi, von Willebrand factor type A, EGF and pentraxin domain containing 1)
- AVPR2 (arginine vasopressin receptor 2)
- ADM (adrenomedullin)
- ITGB1 (integrin subunit beta 1)
- OXTR (oxytocin receptor)
- FGB (fibrinogen beta chain)

GO term: regulation of vasoconstriction
Any process that modulates the frequency, rate or extent of reductions in the diameter of blood vessels.
Identifier: GO:0019229
Parent terms: is a blood vessel diameter maintenance; is a regulation of blood circulation
Regulates: regulates vasoconstriction
Child terms with annotated genes: regulation of vascular associated smooth muscle contraction (7); negative regulation of vasoconstriction (8); positive regulation of vasoconstriction (15)
